Organism: Bos taurus
Source: Gene Ontology annotations
Aspect: cellular component
Evidence codes: IEA electronic annotation

Genes annotated directly (3):
- ARHGAP44 (Rho GTPase activating protein 44): located in, IEA
- DOCK8 (dedicator of cytokinesis 8): located in, IEA
- MYO1G (myosin IG): located in, IEA

Further genes annotated to more specific terms (113):
ABCA7, ADAM17, ADGRV1, AIF1, AIF1L, AKAP5, ANTXR1, APC2, APPL2, ARHGEF2, ATP6AP2, BMX, C2CD5, CD44, CDC42, CFL1, CIB1, CIB2, CIB3, CLCN2, CNTNAP2, DAGLA, DLC1, DPP4, EGFR,
EPB41L5, EPHA2, EPS8, EPS8L2, EPS8L3, ERBB2, EZR, F1MHU6, FAM107A, FAP, GABRA1, GABRA2, GABRA3, GABRA4, GABRA5, GABRA6, GABRG1, GABRG2, GPER1, GRIA1, ICAM5, INPP5K, ITGA5, ITGB1, ITGB3,
JCAD, KANK1, KCNA2, KCNB1, KCNC1, KCNC3, KCNN4, LAMP5, MACF1, MPP2, MTMR9, MTSS2, MYO1C, MYO1D, MYO6, NCKAP1, NME1, PACSIN1, PAK1, PDXP, PIP5K1A, PKHD1L1, PLA2G4F, PLCG1, PLCG2,
PLEK, PLEK2, PLEKHA1, PLEKHO1, PLXND1, PPP1R9B, PSD, PSD2, PSD3, PSD4, PTPRJ, RAB40B, RAC1, RAP2A, RASGRP2, RHOA, RIGI, RIPOR2, ROBO2, SGCE, SH3BGRL3, SH3YL1, SHISA8, SHISA9, SPRY2,
SPRY4, SPTBN1, SRC, STX4, SYNE2, SYNJ2, TESC, THEM4, TRPC2, TRPV1, USH2A, VASP, WWC1

GO term: leading edge membrane
The portion of the plasma membrane surrounding the leading edge of a motile cell.
Identifier: GO:0031256
Parent terms: is a cellular anatomical structure; part of plasma membrane; part of cell leading edge
Child terms with annotated genes: lamellipodium membrane (18); ruffle membrane (64); neuron projection membrane (36)
